Organism: Homo sapiens
Source: Harmonizome dataset DisGeNET Gene-Disease Associations
Set type: disease
Association: gene-disease associations curated from genetic association studies
Measurement: genetic association by data aggregation from genome-wide association and other genetic association studies

Genes (23):
CASP9 CSF2 CTLA4 HDC HS2ST1 ICAM1 IL13 IL2 IL27RA IL4 IL6ST KIT KITLG LMLN LRPPRC MMP9 NGF NGFR PLA2G2E SERPINB6 SLC5A6 TLR3 TP53

Set: Mastocytoma
Link: https://www.disgenet.org/browser/0/1/0/C0024897
